GO term: ubiquitin protein ligase activity (part 1 of 2)
Species: Homo sapiens
Database: Gene Ontology annotations
Description: Catalysis of the transfer of ubiquitin to a substrate protein via the reaction X-ubiquitin + S = X + S-ubiquitin, where X is either an E2 or E3 enzyme, the X-ubiquitin linkage is a thioester bond, and the S-ubiquitin linkage is an amide bond: an isopeptide bond between the C-terminal glycine of ubiquitin and the epsilon-amino group of lysine residues in the substrate or, in the linear extension of ubiquitin chains, a peptide bond the between the C-terminal glycine and N-terminal methionine of ubiquitin residues.
Identifier: GO:0061630
Synonyms: protein ubiquitination activity; ubiquitin ligase activity
Parent terms: is a ubiquitin-protein transferase activity; is a ubiquitin-like protein ligase activity
Child terms with annotated genes: ubiquitin-ubiquitin ligase activity (17); histone ubiquitin ligase activity (16)
Aspect: molecular function
Evidence codes: EXP inferred from experiment; IBA biological aspect of ancestor; IC inferred by curator; IDA direct assay; IEA electronic annotation; IGI genetic interaction; IMP mutant phenotype; ISS sequence or structural similarity; NAS non-traceable author statement; TAS traceable author statement

Genes annotated directly (231):
- ZFP91: enables, EXP PMID:20682767; IEA
- RNF139: enables, IDA PMID:10500182; EXP PMID:17016439; TAS; IEA; 1 more
- RNF216: enables, EXP PMID:19893624; EXP PMID:24945773; EXP PMID:34998453; IEA; 1 more
- MEX3C: enables, IDA PMID:22863774; IEA
- TRIM50: enables, EXP PMID:29604308; IEA; IBA
- KCMF1: enables, IDA PMID:15581609; IDA (part of protein K63-linked ubiquitination; part of ubiquitin-dependent protein catabolic process; part of response to oxidative stress) PMID:34893540; IDA PMID:37891180; IDA (has input COQ9; part of proteasome-mediated ubiquitin-dependent protein catabolic process) PMID:38297121; 10 more
- RNF144A: enables, EXP PMID:24979766; IDA (part of pattern recognition receptor signaling pathway; part of protein K6-linked ubiquitination; occurs in endoplasmic reticulum membrane; has input STING1; directly positively regulates signaling adaptor activity) PMID:37955227; IEA; ISS; 1 more
- RNF114: enables, EXP PMID:23645206; IEA; IBA
- WDR24: enables, IDA (has input NPRL2; part of protein K6-linked ubiquitination; part of positive regulation of TORC1 signaling) PMID:36528027; IDA (has input NPRL2; part of positive regulation of TORC1 signaling) PMID:36732624; IEA
- CNOT4: enables, EXP PMID:11823428; EXP PMID:26575292; EXP PMID:29861391; IEA
- PPIL2: enables, IDA PMID:11435423; IEA; IBA
- TRIM65: enables, EXP PMID:24778252; IDA (part of positive regulation of interferon-beta production; part of protein K63-linked ubiquitination; has input MAVS; directly positively regulates signaling adaptor activity) PMID:28594402; IDA (part of negative regulation of inflammatory response; part of protein K48-linked ubiquitination; has input VCAM1; directly positively regulates cell adhesion mediator activity) PMID:31310649; IDA (directly negatively regulates molecular adaptor activity) PMID:31310649; 1 more
- HUWE1: enables, EXP PMID:15989957; EXP PMID:19713937; IMP (has input MFN2; part of negative regulation of mitochondrial fusion) PMID:26214738; IDA (part of positive regulation of canonical NF-kappaB signal transduction; part of protein K48-linked ubiquitination; part of protein branched polyubiquitination) PMID:27746020; 5 more
- UBR5: enables, EXP PMID:23027739; IDA (has input TLE3) PMID:28689657; IDA (part of cytoplasm protein quality control) PMID:29033132; IDA (has input TXNIP; part of proteasome-mediated ubiquitin-dependent protein catabolic process) PMID:29378950; 21 more
- TRIM31: enables, EXP PMID:18773414; IDA (part of ubiquitin-dependent protein catabolic process; part of protein K48-linked ubiquitination; has input NLRP3) PMID:27929086; IDA (has input MAVS; part of antiviral innate immune response; part of protein K63-linked ubiquitination) PMID:27992402; IEA; 1 more
- RAD54L2: enables, IDA (has input UniProtKB:P36601) PMID:34157114
- UHRF1: enables, IDA (part of ubiquitin-dependent protein catabolic process; has input UHRF1; directly negatively regulates histone H3K18 ubiquitin ligase activity) PMID:22411829; EXP PMID:22945642; EXP PMID:24013172; EXP PMID:27595565; 7 more
- HLTF (helicase like transcription factor): enables, EXP PMID:18316726; EXP PMID:18719106; EXP PMID:19723507; EXP PMID:21396873; 3 more
- TRIM32: enables, IDA PMID:16816390; EXP PMID:19349376; EXP PMID:21628460; EXP PMID:22745133; 7 more
- NEDD4L: enables, IDA (part of ubiquitin-dependent protein catabolic process; has input SCNN1A; has input SCNN1B; has input SCNN1G; directly negatively regulates sodium channel activity) PMID:17502380; EXP PMID:28820317; EXP PMID:33608556; IEA; 1 more
- TRAF7: enables, IDA (part of protein K29-linked ubiquitination; part of positive regulation of ubiquitin-dependent protein catabolic process; occurs in cytoplasm; has input RELA; has input IKBKG) PMID:21518757; EXP PMID:37086853; IEA
- TMEM129: enables, EXP PMID:24807418; IDA (part of ERAD pathway) PMID:24807418; EXP PMID:25030448; IEA; 1 more
- RNF152: enables, EXP PMID:25936802; IMP PMID:25936802; IDA (has input RHEB; part of protein monoubiquitination; part of negative regulation of TORC1 signaling) PMID:30514904; IEA; 1 more
- TRIM63: enables, IMP PMID:22821932; IDA (has input PKM; part of negative regulation of glycolytic process) PMID:34244144; IEA; IBA
- NHLRC1: enables, IDA (has input EPM2A) PMID:15930137; IEA; IBA
- NT5C2: enables, IDA (part of negative regulation of defense response to virus by host; part of protein K48-linked ubiquitination; has input RIGI; directly negatively regulates pattern recognition receptor activity) PMID:36159777
- RLIM: enables, EXP PMID:29742418; EXP PMID:33953269; IEA; IBA
- VPS11: enables, IMP (has input PELP1) PMID:31015428
- TRIM15: enables, EXP PMID:34497368; IEA; IBA
- RNF168: enables, EXP PMID:19203578; EXP PMID:19203579; EXP PMID:19500350; EXP PMID:22373579; 3 more
- RNF138: enables, IMP PMID:26502055; IMP PMID:26502057; IEA; IBA
- HERC2: enables, IDA PMID:20304803; IDA (has input CCT4) PMID:37480851; IEA; IBA
- BRAP: enables, IDA PMID:14724641; TAS; IEA; IBA
- ARIH1 (ariadne RBR E3 ubiquitin protein ligase 1): enables, EXP PMID:15236971; EXP PMID:21532592; EXP PMID:27565346; IEA; 1 more
- TRAF3: enables, IDA (part of antiviral innate immune response) PMID:19898473; IDA (part of positive regulation of type I interferon production; has input TRAF3) PMID:19898473; IDA (has input TRAF3; directly positively regulates protein serine/threonine kinase activity) PMID:19898473; IDA PMID:19898473; 2 more
- HERC5: enables, IDA PMID:15331633; IBA
- RNF183: enables, IDA PMID:26567849; IMP PMID:29507230; IEA; IBA
- CDC42: enables, IDA (has input UniProtKB:O30916) PMID:21435037
- COP1: enables, EXP PMID:12615916; IMP PMID:19805145; IEA; IBA
- SH3RF1: enables, EXP PMID:15659549; EXP PMID:19710010; IMP PMID:20696164; IEA; 1 more
- TRIM47: enables, EXP PMID:29291351; IDA (has input ILF3; directly negatively regulates virus receptor activity) PMID:34110282; IEA
- FBXO6: contributes to, IBA; IEA
- RNF14: enables, IDA (part of ubiquitin-dependent protein catabolic process; part of rescue of stalled cytosolic ribosome; part of protein K6-linked ubiquitination; occurs in cytosolic ribosome; has input ETF1) PMID:27863242; IDA (has input RPLP1; part of rescue of stalled cytosolic ribosome) PMID:36638793; IDA (has input RPLP0; part of rescue of stalled cytosolic ribosome) PMID:36638793; IDA (has input RPS17; part of rescue of stalled cytosolic ribosome) PMID:36638793; 9 more
- TOPORS: enables, IDA (has input TP53) PMID:15247280; IEA; IBA
- TRIM6: enables, IMP PMID:24882218; IDA PMID:28679761; IDA (part of free ubiquitin chain polymerization; part of antiviral innate immune response; occurs in cytoplasm; directly positively regulates ubiquitin binding) PMID:35263596; IEA; 2 more
- MARCHF7: enables, IDA (part of negative regulation of cilium assembly; occurs in centrosome; has input IQCB1; directly negatively regulates protein-macromolecule adaptor activity) PMID:25552655; EXP PMID:25594175; EXP PMID:37632749; IEA
- MARCHF5: enables, IMP PMID:16874301; IDA PMID:16936636; EXP PMID:26246171; EXP PMID:31881323; 3 more
- TRIM11: enables, EXP PMID:16904669; EXP PMID:27498865; IEA; IBA
- TRAIP: enables, EXP PMID:17544371; EXP PMID:22945920; IEA; IBA
- RNF25: enables, IDA PMID:26475854; IDA (part of ubiquitin-dependent protein catabolic process; part of rescue of stalled cytosolic ribosome; part of protein K6-linked ubiquitination; occurs in cytosolic ribosome; has output ETF1) PMID:27863242; IDA (has input RPLP1; part of rescue of stalled cytosolic ribosome) PMID:36638793; IDA (has input RPLP0; part of rescue of stalled cytosolic ribosome) PMID:36638793; 9 more
- RNF122: enables, IMP PMID:20553626
- SYVN1: enables, IDA PMID:12459480; EXP PMID:12646171; EXP PMID:12975321; IDA (part of ERAD pathway) PMID:14593114; 12 more
- RNF157: enables, EXP PMID:25342469; IEA; ISS; IBA
- TRIM13: enables, TAS; IEA; IBA
- TRIM9 (tripartite motif containing 9): enables, IDA PMID:20085810; IEA
- MYLIP: enables, IDA PMID:21685362; IEA; IBA
- RNF146: enables, IDA PMID:21478859; TAS; IEA
- HDAC6: enables, IDA PMID:24882211; IDA (has input MSH2) PMID:24882211; IEA
- TRIM8: enables, IDA (part of canonical NF-kappaB signal transduction; part of protein K63-linked ubiquitination; directly positively regulates MAP kinase activity) PMID:27995356; IEA
- TRIM23: enables, IDA (part of positive regulation of autophagy; occurs in cytoplasm; has input TRIM23; directly positively regulates protein serine/threonine kinase activity) PMID:28871090; IDA PMID:40360474; IEA
- HECTD1: enables, IDA (has input ZNF622; part of proteasome-mediated ubiquitin-dependent protein catabolic process) PMID:33711283; IEA; ISS
- MKRN1: enables, IDA PMID:19536131; TAS; IEA; IBA
- RNF41: enables, IDA (has input PRKN) PMID:18541373; IEA; IBA
- RNF135: enables, IDA PMID:31006531; IEA
- TRIM21 (tripartite motif containing 21): enables, IDA PMID:26342464; IDA (part of proteasomal protein catabolic process; part of protein K48-linked ubiquitination; occurs in cytoplasm; has input RB1CC1; directly negatively regulates protein kinase binding) PMID:36359729; IDA (part of pyroptotic inflammatory response; part of protein K6-linked ubiquitination; has input IFI27; directly positively regulates molecular adaptor activity) PMID:36426955; IDA (has input G3BP1; part of cytoplasmic stress granule disassembly) PMID:36692217; 5 more
- RNF34 (ring finger protein 34): enables, IDA PMID:15069192; IDA PMID:17121812; IMP PMID:22064484; EXP PMID:25012219; 3 more
- MIB2: enables, TAS; IEA; IBA
- RNF6: enables, EXP PMID:19345326; IEA; ISS; IBA
- TRIM28: enables, IMP (part of proteasome-mediated ubiquitin-dependent protein catabolic process; has input CSDE1) PMID:36354136; IMP PMID:38495890; IEA; IBA
- TRIM16: enables, EXP PMID:22629402; IEA
- PELI2: enables, IDA (has input TBK1; part of protein K63-linked ubiquitination; part of negative regulation of cGAS/STING signaling pathway; part of positive regulation of canonical NF-kappaB signal transduction) PMID:38917796; IEA; IBA
- NEDD4: enables, IDA PMID:11342538; IDA (has input GGA3) PMID:17116753; IDA (part of negative regulation of transcription by RNA polymerase II; part of DNA damage response) PMID:17996703; IDA (has input TNK2) PMID:20086093; 5 more
- PJA2: enables, EXP PMID:12036302; EXP PMID:21423175; IDA (has input OFD1) PMID:33934390; IEA; 1 more
- LTN1: enables, IDA PMID:25578875; TAS; IEA; IBA
- FBXL22: enables, IDA PMID:22972877
- RNF2: enables, EXP PMID:15386022; EXP PMID:21772249; EXP PMID:26151332; IEA; 2 more
- RNF11: enables, IDA PMID:24105792; IBA
- RMND5B: enables, EXP PMID:29911972; IEA
- JADE2: enables, EXP PMID:25018020; IEA
- CBLB: enables, EXP PMID:14661060; EXP PMID:20525694; IDA (has input LAG3; part of protein K63-linked ubiquitination; part of protein stabilization; part of negative regulation of T cell receptor signaling pathway) PMID:40101708; IEA; 1 more
- TRIM56: enables, EXP PMID:21289118; IDA (has input CGAS) PMID:29426904; IDA (part of positive regulation of non-canonical NF-kappaB signal transduction; has input MAP3K7) PMID:35952808; IEA; 2 more
- TRIM52: enables, IDA PMID:27667714; IEA; IBA
- UBE2D3: enables, IDA PMID:8530467
- UBE3C (ubiquitin protein ligase E3C): enables, IDA PMID:11278995; IDA (has input IRF7; has input IRF3; part of protein K48-linked ubiquitination; part of ubiquitin-dependent protein catabolic process; negatively regulates type I interferon production) PMID:21167755; EXP PMID:24158444; IDA (has input ADRM1; part of protein K48-linked ubiquitination; part of protein K29-linked ubiquitination) PMID:24811749; 8 more
- PIAS4: enables, EXP PMID:12511558; EXP PMID:12631292; EXP PMID:12727872; EXP PMID:15831457; 6 more
- RC3H2: enables, IDA PMID:24448648; IDA PMID:26489670; IEA; IBA
- TRIM2: enables, EXP PMID:36481767; IEA; IBA
- C10orf90: enables, ISS; IBA
- TRIM10: enables, IDA (has input STING1; part of protein K27-linked ubiquitination; part of protein K29-linked ubiquitination; part of positive regulation of cGAS/STING signaling pathway) PMID:36972172; IEA; IBA
- RNF167: enables, IDA (has input GRIA2; part of regulation of synaptic transmission, glutamatergic) PMID:23129617; IDA (has input VAMP3) PMID:23353890; IDA (has input ARL8B; regulates lysosome localization) PMID:27808481; IDA (has input CASTOR1; part of positive regulation of TORC1 signaling; part of protein K29-linked ubiquitination) PMID:33594058; 4 more
- TRIM69: enables, EXP PMID:30142214; IDA (part of protein localization to centrosome; occurs in centrosome; has input STK3) PMID:37739411; IDA (has input STING1; part of protein K63-linked ubiquitination; part of positive regulation of cGAS/STING signaling pathway) PMID:41865946; IEA; 1 more
- PEX2: enables, IDA (has input PEX5; has input ABCD3; part of pexophagy; part of response to amino acid starvation) PMID:27597759; IDA (has input PNPLA2; part of cellular response to reactive oxygen species; part of protein K48-linked ubiquitination; part of ubiquitin-dependent protein catabolic process) PMID:34903883; IEA; ISS; 1 more
- DTX3 (deltex E3 ubiquitin ligase 3): enables, EXP PMID:35782979; IEA; IBA
- RNF13 (ring finger protein 13): enables, EXP PMID:18794910; EXP PMID:24387786; IEA; IBA
- RNF144B: enables, EXP PMID:23128396; EXP PMID:39285245; IEA; IBA
- BFAR: enables, IDA (has input BFAR; has input TMBIM6) PMID:21068390; EXP PMID:33914044; EXP PMID:38294943; IEA; 1 more
- ZNRF4: enables, IDA (has input RIPK2; part of negative regulation of nucleotide-binding oligomerization domain containing 2 signaling pathway; part of ubiquitin-dependent protein catabolic process) PMID:28656966; IEA; IBA
- TRIM59: enables, EXP PMID:30231667; IEA; IBA
- PEX10 (peroxisomal biogenesis factor 10): enables, IDA (has input PEX5) PMID:24662292; IEA
- RNF113A: enables, IMP PMID:28978524; EXP PMID:29144457; IEA
- RNF103: enables, TAS; IEA
- RFWD3: enables, IDA PMID:20173098; IDA PMID:26474068; IDA PMID:28575657; IDA PMID:28575658; 2 more
- RBBP6: enables, IMP PMID:24726359; IEA; IBA
- RNF220: enables, IDA PMID:32814877; IDA PMID:38324685; IEA; IBA
- MARCHF8: enables, EXP PMID:28320822; EXP PMID:30759391; EXP PMID:34183449; EXP PMID:34285233; 5 more
- PPP1R11 (protein phosphatase 1 regulatory inhibitor subunit 11): enables, IDA PMID:27805901; IEA
- UBR1: enables, IDA PMID:15548684; IDA (part of ubiquitin-dependent protein catabolic process via the N-end rule pathway) PMID:18162545; IEA; IBA
- LRSAM1 (leucine rich repeat and sterile alpha motif containing 1): enables, EXP PMID:15256501; IDA PMID:23245322; IEA
- TRAF5 (TNF receptor associated factor 5): enables, IDA PMID:26453305; IEA
- RNF8: enables, IDA PMID:18001824; IDA PMID:18001825; IDA PMID:18948756; IDA PMID:21911360; 6 more
- MYCBP2: enables, IDA PMID:29643511; IEA; IBA
- PELI1 (pellino E3 ubiquitin protein ligase 1): enables, EXP PMID:29883609; IDA PMID:29883609; IDA (part of protein K63-linked ubiquitination; part of positive regulation of double-strand break repair via homologous recombination; occurs in site of double-strand break; has input NBN; directly positively regulates chromatin-protein adaptor activity) PMID:30952868; IDA (part of protein polyubiquitination; occurs in hepatocyte) PMID:31537781; 4 more
- VPS18: enables, IMP (has input PELP1) PMID:31015428
- UBR4: enables, IDA PMID:23932781; IDA (part of cytoplasm protein quality control) PMID:29033132; IDA (part of protein K27-linked ubiquitination; part of ubiquitin-dependent protein catabolic process; part of response to oxidative stress) PMID:34893540; IDA PMID:37891180; 13 more
- CBL: enables, EXP PMID:10514377; EXP PMID:14661060; EXP PMID:17509076; IDA (has input LAG3; part of protein K63-linked ubiquitination; part of protein stabilization; part of negative regulation of T cell receptor signaling pathway) PMID:40101708; 3 more
- RNF19B: enables, IDA PMID:27485036; IEA; ISS; IBA
- RNF213: enables, EXP PMID:21799892; IDA PMID:32139119; IDA PMID:33842849; IEA
- WWP1: enables, EXP PMID:34404733; IEA; IBA
- MKRN3: enables, EXP PMID:34692086; EXP PMID:38705397; IEA; ISS; 1 more
- RNF170 (ring finger protein 170): enables, IDA (part of negative regulation of toll-like receptor 3 signaling pathway; part of protein K48-linked ubiquitination; occurs in endoplasmic reticulum membrane; has input TLR3; directly negatively regulates pattern recognition receptor activity) PMID:31076723; IEA
- ZNRF2: enables, IDA PMID:22797923; IEA; IBA
- ARK2C: enables, EXP PMID:26656854; IEA; IBA
- AMFR: enables, IDA PMID:17310145; IDA (has input UBL4A) PMID:24424410; TAS PMID:24424410; IDA (directly positively regulates molecular adaptor activity) PMID:28604676; 5 more
- IRF2BP1: enables, IDA (has input JDP2) PMID:18671972; IEA
- TRIM26: enables, EXP PMID:26611359; IDA (part of proteasome-mediated ubiquitin-dependent protein catabolic process; has input TAF7; directly negatively regulates RNA polymerase II general transcription initiation factor activity) PMID:29203640; EXP PMID:29610152; IDA (part of protein K11-linked ubiquitination; part of positive regulation of non-canonical NF-kappaB signal transduction; occurs in cytoplasm; has input TAB1; directly positively regulates molecular adaptor activity) PMID:34017102; 2 more
- IRF2BPL: enables, IDA PMID:29374064; IEA; IBA
- CBLL2: enables, EXP PMID:20657603; IEA; IBA
- ANAPC11: enables, IDA PMID:10230407; IDA (part of anaphase-promoting complex-dependent catabolic process; has input FBXO31; directly negatively regulates ubiquitin-like ligase-substrate adaptor activity) PMID:18485873; IEA; IBA
- UBE3D: enables, IDA PMID:15749827; IEA; IBA
- UBE3A: enables, EXP PMID:24273172; IDA (has input LAMTOR1; part of proteasome-mediated ubiquitin-dependent protein catabolic process) PMID:30020076; IMP PMID:7708685; IEA; 1 more
- MSL2: enables, IDA (has input TP53; part of DNA damage response; positively regulates intracellular protein localization) PMID:19033443; EXP PMID:21726816; IDA (has input TP53BP1; part of protein monoubiquitination; part of DNA damage response; part of protein stabilization) PMID:23874665; EXP PMID:30930284; 2 more
- CUL9 (cullin 9): enables, TAS; IEA
- ASB1: contributes to, IDA PMID:16325183
- RNF7: enables, IDA PMID:16874460; IDA (part of proteasome-mediated ubiquitin-dependent protein catabolic process; directly negatively regulates cytidine deaminase activity) PMID:22190037; IDA (has input BTRC; part of protein K11-linked ubiquitination; part of proteasome-mediated ubiquitin-dependent protein catabolic process) PMID:27910872; IDA (part of endoplasmic reticulum unfolded protein response; part of proteasome-mediated ubiquitin-dependent protein catabolic process; has input BIK) PMID:31387940; 6 more
- SIAH1: enables, EXP PMID:19224863; IDA PMID:23001567; IMP PMID:28546513; IEA; 1 more
- RNF185: enables, EXP PMID:21931693; IDA (part of ERAD pathway) PMID:24019521; IDA PMID:27485036; IDA (has input CGAS) PMID:28273161; 3 more
- PRKN: enables, IDA PMID:10973942; NAS PMID:10973942; IDA (has input GPR37) PMID:11439185; IDA (has input GPR37) PMID:12150907; 16 more
- SHPRH: enables, EXP PMID:17108083; EXP PMID:17130289; EXP PMID:18719106; IEA; 1 more
- RNF38: enables, IDA PMID:23973461; IEA; IBA
- TRIM3: enables, EXP PMID:24393003; IDA (part of positive regulation of toll-like receptor 3 signaling pathway; part of protein K63-linked ubiquitination; occurs in Golgi apparatus; has input TLR3) PMID:32878999; EXP PMID:36481767; IEA; 1 more
- TRIM62: enables, EXP PMID:23402750; IDA (part of protein K27-linked ubiquitination; occurs in cytoplasm; has input CARD9; directly positively regulates signaling adaptor activity) PMID:26488816; IEA; IBA
- SMURF1: enables, IDA (has input SMAD7; part of negative regulation of transforming growth factor beta receptor signaling pathway; has input TGFBR1; part of negative regulation of transforming growth factor beta receptor signaling pathway) PMID:11278251; IDA (has input SMAD7; has input TGFBR1) PMID:12151385; IMP (directly negatively regulates DNA-binding transcription activator activity) PMID:19561075; IMP (has input TBX6; directly negatively regulates DNA-binding transcription activator activity) PMID:19561075; 5 more
- RFFL: enables, EXP PMID:15069192; IDA PMID:17121812; IDA PMID:22609986; TAS; 2 more
- DCST1: enables, IDA PMID:27782195; IEA
- MARCHF6: enables, EXP PMID:15673284; TAS PMID:16373356; IDA PMID:24449766; TAS PMID:25088257; 5 more
- RNF39: enables, IDA (part of negative regulation of cytoplasmic pattern recognition receptor signaling pathway; occurs in cytoplasm; has input DDX3X; directly negatively regulates signaling adaptor activity) PMID:33674311; IDA (part of protein K63-linked ubiquitination; part of positive regulation of cGAS/STING signaling pathway; occurs in cytoplasm; has input STING1; directly positively regulates signaling adaptor activity) PMID:39255680; IEA; IBA
- BRCA1: enables, EXP PMID:10500182; EXP PMID:12887909; EXP PMID:12890688; EXP PMID:16818604; 3 more
- HECW1 (HECT, C2 and WW domain containing E3 ubiquitin protein ligase 1): enables, TAS; IEA; IBA
- UHRF2: enables, IDA PMID:14741369; EXP PMID:29923055; IEA; IBA
- MARCHF2: enables, IDA PMID:14722266; EXP PMID:16428329; IMP PMID:17980554; IMP PMID:31142615; 2 more
- MDM2: enables, EXP PMID:12821780; IDA PMID:15314173; IMP PMID:16479015; IDA PMID:17310983; 8 more
- MAP3K1: enables, EXP PMID:17101801; IEA
- MARCHF1: enables, IDA PMID:14722266; IDA PMID:18305173; IDA PMID:18389477; IDA PMID:19117940; 2 more
- TRIM40: enables, EXP PMID:29117565; IEA; IBA
- RC3H1: enables, TAS PMID:19217324; EXP PMID:26489670; IEA; IBA
- RBCK1: enables, EXP PMID:12629548; IEA; IBA
- ASB2: contributes to, IDA PMID:16325183
- CUL3: enables, IDA PMID:14528312
- RNF43: enables, TAS (part of Wnt receptor catabolic process) PMID:24431302; IEA; IBA
- DTX4: enables, IDA (part of proteasomal protein catabolic process; part of negative regulation of innate immune response; occurs in centrosome; has input TBK1; directly negatively regulates protein serine/threonine kinase activity) PMID:35793002; IDA (has input TBK1; directly negatively regulates protein serine/threonine kinase activity) PMID:35793002; IEA; IBA
- TRAF2: enables, IDA PMID:20577214; IDA (has input MLST8; part of TORC2 complex disassembly; part of TORC1 complex assembly; part of protein K63-linked ubiquitination) PMID:28489822; IEA
- MID2: enables, IDA (part of protein K48-linked ubiquitination; has input LRRK2; directly negatively regulates protein serine/threonine kinase activity) PMID:35266954; IEA
- PELI3: enables, EXP PMID:12874243; EXP PMID:17675297; IEA; IBA
- RNF125: enables, EXP PMID:15843525; IDA PMID:17460044; EXP PMID:17643463; IDA PMID:25591766; 5 more
- RNF128: enables, EXP PMID:12705856; TAS PMID:25635054; IEA; IBA
- RNF126: enables, IDA PMID:23026136; IDA PMID:24981174; IDA (has input MRE11; part of protein K29-linked ubiquitination; part of regulation of double-strand break repair via homologous recombination) PMID:36563124; IDA (has input MRE11; part of protein K27-linked ubiquitination; part of regulation of double-strand break repair via homologous recombination) PMID:36563124; 2 more
- OBI1: enables, EXP PMID:31160578; IEA
- RNF5 (ring finger protein 5): enables, EXP PMID:19269966; EXP PMID:19285439; EXP PMID:23093945; TAS (part of ERAD pathway) PMID:24019521; 3 more
- DTX3L: enables, EXP PMID:12670957; EXP PMID:19818714; EXP PMID:24790097; EXP PMID:26479788; 3 more
- MUL1 (mitochondrial E3 ubiquitin protein ligase 1): enables, IDA PMID:18213395; IDA PMID:18591963; IDA PMID:21597459; EXP PMID:22410793; 2 more
- RBX1: enables, IDA PMID:10230407; IDA (part of positive regulation of protein catabolic process; occurs in nucleus; directly negatively regulates uracil DNA N-glycosylase activity) PMID:11027288; IDA (part of positive regulation of protein catabolic process; occurs in nucleus; directly negatively regulates DNA-binding transcription factor activity, RNA polymerase II-specific) PMID:11027288; IDA PMID:11027288; 58 more
- NFX1: enables, IDA PMID:10500182; TAS PMID:15371341
- TRIM37: enables, EXP PMID:15885686; IDA (has input PEX5; part of protein monoubiquitination; positively regulates protein import into peroxisome matrix; part of protein stabilization) PMID:28724525; IEA; IBA
- TRIP12: enables, IDA PMID:18627766; IMP PMID:19028681; IDA PMID:20208519; IDA PMID:30982744; 2 more
- RNF4: enables, IDA (has input PARP1; part of negative regulation of protein localization to chromatin) PMID:35013556; IEA; IBA
- PRPF19: enables, IDA PMID:11435423; IMP PMID:20595234; IEA
- TRIM55: enables, EXP PMID:36737649; IDA (part of protein K48-linked ubiquitination; part of positive regulation of non-canonical NF-kappaB signal transduction; occurs in cytoplasm; has input NFKB2) PMID:37816088; IEA; IBA
- TRIM24: enables, IDA PMID:19556538; EXP PMID:24820418; EXP PMID:32324863; IEA; 1 more
- SH3RF2: enables, IMP PMID:24130170; IEA; IBA
- BIRC7: enables, EXP PMID:16729033; IEA; IBA
- NSMCE1: enables, IDA PMID:20864041; EXP PMID:29225034; IEA
- ZNRF3: enables, TAS (part of Wnt receptor catabolic process) PMID:24431302; IEA; IBA
- UBE2O: enables, IDA PMID:23455153
- WWP2: enables, EXP PMID:19274063; EXP PMID:19651900; TAS; IEA; 1 more
- CBLC: enables, IDA (has input SRC) PMID:14661060; IEA; IBA
- TRIM41: enables, IDA (has input CGAS) PMID:29760876; EXP PMID:29899090; EXP PMID:31979016; IEA; 1 more
- TRIM27: enables, IDA (has input PIK3C2B) PMID:22128329; IDA (has input NOD2; part of ubiquitin-dependent protein catabolic process) PMID:22829933; EXP PMID:23419514; EXP PMID:24144979; 5 more
